Gene list: rRNA methylation
Species: Homo sapiens
Database: Harmonizome dataset GO Biological Process Annotations 2023
Description: The posttranscriptional addition of methyl groups to specific residues in an rRNA molecule. (Gene Ontology, GO_0031167)
Link: http://amigo.geneontology.org/amigo/term/GO_0031167
Set type: biological process
Association: gene-biological process associations from curated gene annotations
Measurement: association by literature curation

Genes (23):
NSUN5, NSUN4, METTL16, NSUN5P1, FBLL1, FBL, NSUN3, METTL15P1, METTL15, FTSJ3, NOP2, FDXACB1, TFB1M, METTL5, TRMT112, MRM1, ZCCHC4, NSUN5P2, DIMT1, TFB2M, MRM3, MRM2, EMG1
